Organism: Homo sapiens
Source: miEAA, miRTarBase mature

microRNAs (38):
- hsa-miR-4481
- hsa-miR-1255a
- hsa-miR-1255b-5p
- hsa-miR-761
- hsa-miR-4644
- hsa-miR-4524a-3p
- hsa-miR-185-5p
- hsa-miR-6788-5p
- hsa-miR-147a
- hsa-miR-3619-5p
- hsa-miR-873-5p
- hsa-miR-1233-5p
- hsa-miR-8085
- hsa-miR-4306
- hsa-miR-100-5p
- hsa-miR-4745-5p
- hsa-miR-3121-5p
- hsa-miR-4758-5p
- hsa-miR-6778-5p
- hsa-miR-4261
- hsa-miR-5187-5p
- hsa-miR-1238-5p
- hsa-miR-127-5p
- hsa-miR-30c-2-3p
- hsa-miR-6731-5p
- hsa-miR-6818-5p
- hsa-miR-4496
- hsa-miR-6757-5p
- hsa-miR-3928-5p
- hsa-miR-6867-5p
- hsa-miR-6878-5p
- hsa-miR-6165
- hsa-miR-3611
- hsa-miR-574-5p
- hsa-miR-30c-1-3p
- hsa-miR-214-3p
- hsa-miR-5010-3p
- hsa-miR-6806-3p

microRNA set: SRD5A3
